# attachment of mitotic spindle microtubules to kinetochore (GO:0051315)

Organism: Mus musculus
Source: miEAA, GO Annotations indirect mature

microRNAs (19):
- mmu-miR-101a-3p
- mmu-miR-1946b
- mmu-miR-449a-5p
- mmu-miR-546
- mmu-miR-449b
- mmu-miR-34a-5p
- mmu-miR-34b-5p
- mmu-miR-129-1-3p
- mmu-miR-144-3p
- mmu-miR-1946a
- mmu-miR-298-5p
- mmu-miR-582-5p
- mmu-miR-709
- mmu-miR-101b-3p
- mmu-miR-129-2-3p
- mmu-miR-504-5p
- mmu-miR-363-5p
- mmu-miR-34c-5p
- mmu-miR-449c-5p
